# GRK3 human kinase ARCHS4 coexpression

Organism: Homo sapiens
Source: Enrichr library ARCHS4 Kinases Coexp
Set type: genes whose expression correlates most with the named gene across public RNA-seq samples
Resource: http://amp.pharm.mssm.edu/archs4

Genes (299):
ABHD17AP5, AC013264.1, AC254952.1, ACAP2, ADA2, ADCY7, ADGRE1, ADGRE2, ADGRE4P, AGTPBP1, AKAP11, AKAP13, AKNA, ALOX5, ANKRD20A1, ANKRD44, AOAH, APBB1IP, APOL6, ARHGAP26, ARHGAP30, ARHGEF9, ARID1B, ARRB1, ARRB2,
ASAH1, ATM, ATP2A3, ATP6V1B2, ATP8A1, BANK1, BCL2, BIRC6, BLTP1, BMF, BRAF, BTAF1, BTK, BTLA, CAMK2N1, CARMIL2, CCDC88A, CCR1, CCSAP, CD180, CD1D, CD22, CD300LB, CD37, CD53,
CD79A, CD79B, CD84, CD86, CDK14, CDKL5, CDKN2D, CDS2, CELF2, CFLAR, CHST11, CIITA, CLEC12A, CLEC17A, CLEC7A, CPE, CR1, CSGALNACT2, CTB-133G6.1, CTD-2207O23.3, CTSS, CTXN2, CYB5R4, CYBB, CYLD,
CYTH1, DAPP1, DDHD1, DDX17, DENND4A, DENND5B, DICER1, DIP2B, DMXL1, DMXL2, DOCK10, DOCK11, DOCK2, DOCK8, DTX1, EDEM1, ELMO1, EMILIN2, EP300, EPS15, EVL, FBXO41, FCGR2B, FCGR2C, FCN1,
FCRL1, FCRL3, FCRL5, FGD2, FGL2, FGR, FLI1, FNBP1, FOXN3, FRY, GAB2, GALR1, GAPT, GGA2, GLYATL1B, GNA13, GPATCH2L, GPC2, GPCPD1, GRB2, GRIPAP1, GRK2, GVINP1, GXYLT1P6, HCLS1,
HERC1, HIVEP2, HK3, HLA-DMB, HLA-DQA1, HSP90AB6P, HTT, IDS, IGSF6, IKZF1, IKZF2, IL10RA, IL17RA, INPP4A, INPP5D, IQSEC1, IRAK3, IRF5, ITGA4, ITGAM, ITGAX, ITGB2, ITSN2, JAK2, JAKMIP3,
KAT6A, KCNAB2, KCNK4, KDM4C, KDM7A, KIAA0930, KLF13, KLHL6, LAPTM5, LCP1, LILRA2, LILRB1, LNPEP, LRRK2, LY75, LYN, LYST, MADD, MAN2B1, MAP3K1, MAP3K2, MAP4K2, MARCHF1, MARCHF2, MARF1,
MBD5, MBNL1, MPEG1, MS4A1, MS4A6A, MS4A7, MXD1, MYCBP2, MYO1G, MYO5A, MYO9B, NAIP, NCF2, NLRC4, NONOP2, NPL, NRROS, NSD3, OGT, PARP15, PARVG, PAX5, PCF11, PCNX1, PDE3B,
PGBDF, PIK3AP1, PIK3CG, PIK3R5, PIKFYVE, PKD2L1, PLA2G7, PLCB2, PLEK, PLEKHA2, PLXDC2, PLXNC1, PPM1L, PRDM2, PRKCB, PRKCE, PTK2B, PTP4A2, PTPN6, PTPRC, PTPRE, PTPRJ, RABGAP1L, RALYL, RAP1A,
RAPGEF1, RASSF2, RASSF5, RCSD1, REL, REPS1, RIMBP2, RIPOR2, RP11-488L18.4, RTN1, SAMHD1, SCG5, SEPTIN6, SETX, SFMBT2, SH3BGRL2, SH3BP2, SH3TC1, SHISA6, SIDT1, SIGLEC10, SIGLEC9, SIK3, SIRPA, SLC12A6,
SLC15A3, SLC30A8, SMARCA2, SMCHD1, SMG1, SMG1P2, SNAP91, SNN, SORL1, SPG11, SPOPL, SSH2, ST8SIA3, STK4, STX11, STX7, SUSD1, SYK, SYNE3, TBXAS1, TFEC, THEMIS2, TLR1, TLR10, TLR4,
TLR6, TLR7, TLR8, TMED8, TMEM170B, TNFRSF13C, TNFSF4, TRAPPC10, UBN2, UNC80, UTRN, VPS13B, VPS13C, WDFY2, WDFY3, WDFY4, WHAMMP3, WIPF1, ZBTB37, ZDHHC21, ZNF318, ZNF483, ZNF558, ZNF736
